Organism: Homo sapiens
Source: miEAA, NPInter precursor

microRNAs (3):
hsa-mir-148a, hsa-mir-148b, hsa-mir-320a

microRNA set: MRPL9
